Signature: Lung_Stav08_198genes
Species: Homo sapiens
Database: GeneSigDB
Description: Table 2: Genes in networks; The Ingenuity analysis and sorting of the 36 genes according to their expression (over-expressed or suppressed) while forming networks *- genes appearing in more than in one network; The first network includes very high scored and focus genes  which are involved in cell death  cancer and inflammatory processes. The following networks with lower score (but still high) and focus genes  included genes that are involved in cellular assembly and organization  cellular function and maintenance.
Tissue: Lung
Study organism: Human
Platform: affy_U133A
Source paper: PMID 18811983, Table21

Genes (143):
RPS2, MCF2, SMARCA4, VAMP2, MYC, MAP2K3, BTK, SUMO2, LEPR, AIP, GNA11, FOS, LMO4, RGS13, VAPA, PRKCZ, YWHAG, TXN, IL6, MMP2, EEF1A1, HBB, VEGFB, VAMP3, ALDH1A1,
PRDX2, HMGB1, TPM1, RHOC, PAPOLA, RBM4, COL6A1, WASF2, STAT1, HBZ, MYCN, FHL1, ATF2, DR1, SQSTM1, GNA13, PSMA7, INPP5E, IRF2, IPO7, CDKN2A, RPL5, IDI1, RPS16, TNXB,
SNAPC2, TBP, HBA1, MIF, UBE2A, AK2, KPNB1, TBX2, PTPN11, PECAM1, POLR2F, CLU, COL6A3, EP300, HBE1, BRCA1, SFN, ALCAM, RASGRP1, RPS24, LRPPRC, SLC35G6, TGFBR2, CXCL1, IRS4,
SCAMP1, HBA2, RAI14, YY1, EPHA2, PRKACB, FMR1, NRP1, NFYB, RELA, RBMS1, CDK2, PSME3, RPL37A, CD44, SNX2, RPL31, FCGR3B, ANXA2, PRDX1, NPM1, TLR2, RPL3, CCT2, NR3C1,
HBG1, KPNA4, RPL39, SNAP23, URI1, YWHAZ, EWSR1, NFKB1, CDK4, MYBL2, EIF5, MTPN, RDX, MET, MAPKAP1, HSPA8, RPS25, REL, TNF, CCL20, TP73, ICAM1, GNB1, FGFBP1, RPL12,
TCF21, RPL7A, CCNB1, STX6, RPL23A, HHEX, MGAT4A, DHX9, FN1, G3BP2, BRAF, HBG2, SMARCB1, AQP1, HMGA1, COL6A2, FGF2, RPL19
